Organism: Rattus norvegicus
Source: DrugCentral

Targets (16):
- Gabra3 (gamma-aminobutyric acid type A receptor subunit alpha 3): pIC50 8.77; ion channel
- Gabrd (gamma-aminobutyric acid type A receptor subunit delta): pIC50 8.77; ion channel
- Gabrg3 (gamma-aminobutyric acid type A receptor subunit gamma 3): pIC50 8.77; ion channel
- Gabra5 (gamma-aminobutyric acid type A receptor subunit alpha 5): pIC50 8.77; ion channel
- Gabra1 (gamma-aminobutyric acid type A receptor subunit alpha 1): pIC50 8.77; ion channel
- Gabre (gamma-aminobutyric acid type A receptor subunit epsilon): pIC50 8.77; ion channel
- Gabra4 (gamma-aminobutyric acid type A receptor subunit alpha 4): pIC50 8.77; ion channel
- Gabrb1 (gamma-aminobutyric acid type A receptor subunit beta1): pIC50 8.77; ion channel
- Gabrg2 (gamma-aminobutyric acid type A receptor subunit gamma 2): pIC50 8.77; ion channel
- Gabra6 (gamma-aminobutyric acid type A receptor subunit alpha6): pIC50 8.77; ion channel
- Gabrg1 (gamma-aminobutyric acid type A receptor subunit gamma 1): pIC50 8.77; ion channel
- Gabrb3 (gamma-aminobutyric acid type A receptor subunit beta 3): pIC50 8.77; ion channel
- Gabrb2 (gamma-aminobutyric acid type A receptor subunit beta 2): pIC50 8.77; ion channel
- Gabrq (gamma-aminobutyric acid type A receptor subunit theta): pIC50 8.77; ion channel
- Gabrp (gamma-aminobutyric acid type A receptor subunit pi): pIC50 8.77; ion channel
- Gabra2 (gamma-aminobutyric acid type A receptor subunit alpha 2): pIC50 8.77; ion channel

Compound: clonazepam
